Organism: Homo sapiens
Source: miEAA, GO Annotations indirect mature

microRNAs (3):
hsa-miR-193b-3p, hsa-miR-30e-5p, hsa-miR-375-3p

microRNA set: double-stranded DNA 5'-3' exodeoxyribonuclease activity (GO:0051908)
